Transcription factor: Mybl1 (Myb proto-oncogene like 1) (part 1 of 2)
Species: Mus musculus
Database: TFLink, small- and large-scale evidence

Targets (4918):
Fam131a, Srrd, Amdhd2, Safb, Dazap1, Dnajb3, Abcc4, Aco2, Tlcd1, Clasp1, Inpp4b, Vcp, Pxmp2, Gm43552, D630045J12Rik, Trim35, Tubd1, Slc7a6, Stpg1, Ctdsp1, Shroom3, Pbld1, Wrn, Ift70a1, Depdc1b,
Kdm4c, Cdrt4, Lsg1, Birc2, Prune1, Wbp1, Phf8, Cab39l, Nup50, Ino80, Zfx, Mul1, Bdp1, Kcnc1, Cbx2, Cactin, Rpp30, Plekhf2, Nup107, Cracd, Eif4enif1, Capstert, Cpa2, Gm29394, Tro,
Zfp758, Cypt12, Ran, Plag1, Nudcd1, 4933411G06Rik, Cnp, Hddc3, Zfp51, Rdm1, Rai1, Tbpl1, Prelid2, Kdelr3, Thop1, Arhgef1, Mad1l1, Catip, Hus1b, Riox2, Nsun7, Ca14, Mrpl53, Polr3c, Tm9sf4,
Zfp597, Nradd, Rfng, Arhgdia, Ucp2, Dgkz, Fam184a, Phf2, Zeb1, Ttll8, Rfx5, Ercc6l, Cdk5rap2, Il1rap, Actr3, Gpx4, Nemp1, Hspa9, Mrpl49, Eid2, Tmcc3, Cep76, Babam2, Esyt2, Gm9903,
Rnf2, Gstcd, Ankrd60, Scaf4, Traf3, Ppm1a, Rc3h2, F2r, D1Pas1, Washc4, Sacs, Nphp3, Eaf2, Khnyn, Sec31a, Fkbp2, Bag4, Dnah7b, Usp32, Cenpb, Smg9, Ttll5, Pias1, Rad18, Slc25a31,
Nop10, Pop1, Ccdc116, Ik, Gm3002, Irx2, Usp31, Herpud1, Bnc2, Ccne2, Sav1, Trmt10a, Med1, Actl10, Gm13889, Zfp560, Cap1, Dis3, Phactr3, Dzank1, Ppp1r3d, Cep20, Brd8, Zfp692, Cul5,
Ift54, Dnah1, Ocel1, Hes1, Asap3, Fdx2, Ckap2l, Armcx4, Alpl, Kat6b, Ccdc159, Zfp580, Fen1, Ppp4r3b, Zfp65, Pgam2, R3hcc1l, Mib2, Gpr160, Mrpl36, Nudt2, Bcl2l12, Ahcyl2, Xrcc1, Slc41a2,
Nusap1, Stip1, Kcnq2, Marchf11, Dmac2, Zic1, Abhd17b, Znhit3, Rad9a, Pnpla7, Chmp1a, Cdr2l, Map3k20, Sergef, Gpr83, Pgk2, Mpv17l2, Tmem266, Tmem25, Znrf2, Cep41, Prkd3, Hnrnph3, Pheta2, Yars2,
Tm2d1, Dcaf8, Mrps22, Shisa3, Uggt2, Gadd45b, Fhod1, Arl6ip6, Taf11, Rbm26, Cct5, Fbxl14, Usp48, Myadml2, Slc22a16, Nek6, Srp9, Pom121, Letmd1, Atr, Pank1, Gpaa1, Rmnd5a, Prkn, Npdc1,
Tmem94, Vash2, Ppara, Ccdc18, Nup160, Ndfip2, Ercc4, Sqle, Lyar, Smim20, Zfp853, Mrps6, Rfc2, Tob2, Stk10, Fam131c, Ccdc38, Rmdn2, Zbtb37, Morf4l1, Lrwd1, Dnajb1, Gtpbp1, Asb15, Gtf2i,
Rundc3a, Dipk1a, Arsk, Rps6kb1, Pkn3, Zc3h8, Ptp4a3, Eif4a2, Ecm1, Nek2, Mocs3, Pbld2, Cage1, Acot8, Slc1a3, Myl4, Smim24, Phospho2, Il17rb, Impact, Tm9sf5, Fam8a1, Txndc17, Slc13a5, Avpi1,
Fitm1, Fndc3c1, Lonrf2, Flii, Son, Enoph1, Kansl1, Pam, Utp4, Hmx1, Rnf220, Rfx2, Fut8, Mllt3, Msrb2, Cdc42, Pcyt1a, Rnh1, Cdk5r1, Pbp2, Cbr4, Pkhd1, Zswim5, Mctp1, Pigl,
Polh, Oasl2, Gm10382, Dmrta2, Psip1, Cdk20, Mier1, Cstl1, Ncoa4, Wiz, Fam20c, Sp1, Ptprd, Tmem132d, 4933427D06Rik, Rcc1, Camk2d, Sap30bp, Flywch1, Ago4, Ccdc158, Nle1, Slc45a4, 1700029F12Rik, Smyd4,
Asl, Cd164, Ap1m1, Mzf1, Naa12, Ints14, Ttn, Pou2af1, Cdkn3, Epha8, Myl6b, Fmc1, Ube3a, Nedd8, Ccdc85c, Sltm, Svop, Ggact, Pin1, Tma16, Ccdc71l, Dnttip1, Dvl2, Hspa4l, Incenp,
Pdik1l, Upb1, Pmaip1, Qrich1, Ylpm1, Tmem131l, Zcchc2, Ankrd48, Mief2, Cic, Asf1b, Tns3, Rabgap1l, Ccny, Arhgdig, Khdrbs1, Fasn, Cfl2, Dusp4, Snx18, Lbr, Map2k7, Defb35, Cdkn2a, Tbc1d32,
Pcsk4, Abca3, Gm10720, Atp5mk, Arhgap33, Cdkn2d, Lypd4, Pum2, Ttll4, Tbl2, Clint1, Brdt, Gm5142, Abca17, Pygo2, Ubn2, Tax1bp1, Trank1, Insig2, Maskbp3, Pex7, Fhl4, Pabpc1, Tbp, Mettl9,
Qki, Flcn, Scart1, Klf5, Efhc1, Cox16, Fkbp4, Slc12a4, Dop1a, Slc7a6os, Fbxo17, Atn1, Nop2, Lap3, Kxd1, Gm128, Fam98c, Psma6, H2ax, Tesk1, Vgll4, Nlgn2, Aatf, Ptpra, Lratd1,
Fam217b, Chaf1a, Lrat, Rbbp7, Sox30, Yme1l1, Jag1, Rad23a, Pdlim5, Nfatc4, Lrrc42, Khdc4, Ttc21b, Cilk1, Ckap2, Ulk2, Gpank1, Slc25a54, Banf1, Nbea, Pus3, Frmd4b, Cdc73, Pbx4, Grb2,
Dync2i1, Zbtb1, Tex30, Ppan, Arhgap31, Stac2, Brf1, Naa50, Phf14, Fkbp7, Paqr9, Ccdc88a, Zfand5, Simc1, Uqcr11, Ube2v2, Bpgm, Ppig, Cfap46, Dcaf11, Slc25a5, Tcf15, Eif2s3y, Copg2, Gnao1,
Dhrs3, Ncapd2, Ak7, Emd, Cacna1h, Surf4, Tigar, Aldh9a1, Ccdc14, Btbd3, Ap3s1, Ttc28, Sh3gl1, Spout1, Qsox1, Acsl4, Wipf1, Gnl3l, Tmem230, Syt16, Tcf25, Mtfr1l, Has3, Vps13a, Ptpn14,
Prkab2, Mageb18, Upk2, Zfp446, Repin1, Lrig2, Mprip, Mpp3, Tmem170b, Gipc1, St7l, Nup50l, Ppp3cc, 1700020N01Rik, Arc, Smarcd2, Thap7, Ppp3cb, Pank2, Pcbp1, Ddx20, Cenpv, Borcs6, Ppp3ca, Kifc3,
Acrbp, Mtm1, Tmem33, Mrfap1, Ppp6r3, Zmynd11, Ttc41, Ptp4a2, Dipk1b, Cct7, Rimkla, Qars1, Acbd6, Rab13, Pex12, Klhl32, Pnldc1, Zswim2, Elapor1, Ppp1r36, Dtymk, Hdac8, 4930519P11Rik, Cnot6, Tm7sf3,
Smpd4, Ralgps2, Rfc1, Gnb2, Dnajb4, 1700129C05Rik, Fam163b, Klhl15, Prdm10, Trappc6a, Cdh1, Dnai2, Zfp704, Pgrmc2, Cep63, Akirin2, Gsto2, Rpl3, Anks1b, Enpp1, Igsf21, Tnks2, Rpl37a, Golgb1, Gad1,
Pde5a, Rasgef1c, Yy2, Fkbp8, Mfsd2a, Agfg1, Tnpo3, Thtpa, Atpsckmt, Clgn, Coa8, Timm17b, Rtn1, Jade1, Selenof, Socs2, Hnrnpul2, Ect2, Dek, Zfp219, Nudt8, E2f4, Necap1, Atad2b, Sycp2,
Phip, Asrgl1, Fbxo8, B3galt6, Spred1, Dlgap4, Zfyve19, Oser1, Ahdc1, Suco, Terf2, Mastl, Cdk13, Limk2, Nup93, Dcakd, Otx1, Wdr33, Uba2, Ciao1, Ankrd26, Uqcc6, Mettl18, Ubfd1, Fus,
Cdyl2, Lrrc23, Myt1l, Apobr, Gm28042, Sec24d, Tmed7, Tnp2, Pank4, Hcn1, Vkorc1l1, Polr1h, Trpm3, LTO1, Gk2, Ranbp2, Or13p4, Acox1, Coro1c, Lmnb1, Rbm28, Fmn1, Phf3, Bap1, Matr3,
Myo18a, Jpt2, Arl5b, Coq2, Ehbp1l1, Abraxas2, Dnaaf10, Ptf1a, Chp1, Xpo6, Cobll1, Pmm2, Brd3, Ralbp1, Pbk, Prrc2a, Ror2, Itfg2, 1700102P08Rik, Dhx36, Ccdc90b, Cobl, Kpna1, Cdc26, 4833439L19Rik,
Nfe2l1, Samd1, Tmcc1, H1f0, Kif11, Prmt7, Hnrnpa0, Tbc1d2, Slc34a2, Ctc1, Nme8, Rbm39, Dpy19l4, Senp3, Obsl1, Mrpl19, Ppp3r1, Tex21, Psmc4, Tab2, Lrrc2, Wtap, Nxf1, Nr3c2, Marchf6,
Epyc, Gpr19, Ubox5, Cyth1, Prpf31, Gclm, Entr1, Bcl2l11, Ptges3l, Nxt2, Hsdl1, Gpr141b, Peli1, Calr3, Dgcr8, Zzz3, Hdlbp, Foxred2, Prr3, Kif16b, Usp24, Ebag9, Ipo11, Faxc, Ube3c,
Lyrm9, Ankrd52, Ppp2r3a, Lsm4, Haus4, Fam227a, Sox11, Slc25a28, Zbtb38, Erlec1, Ckap5, Trim2, Mpzl3, Cbx8, Tfrc, Plcd4, Pus10, Dgkd, Mga, Sec16a, Cntn4, Ago2, Bbip1, Dtl, Cenpa,
Hmx3, Sucla2, Tmem256, Wdr5, Pask, Galnt16, Knl1, Slc25a16, Bag5, Cecr2, Ppp4r4, Cog3, Cpeb4, Krt6a, Cyb5rl, Dnph1, Slc38a3, Alyref, Eif5, Ing3, Rab5a, Arl4c, Tyw1, Topbp1, Ppp4r1,
Tmem116, Npepl1, Tdrd6, Cry1, Rpp38, Skil, Slc12a2, Dnah6, Rpa1, Mettl25, Sgo2, Bcl3, H4c1, Eln, Magi1, Gjc1, Tbc1d13, Ppp4r2, Gpr27, Siglecl2, Mrto4, Cadm1, Slc39a3, Misp3, Zbtb9,
Dag1, Cemip2, Ankrd12, Rhobtb2, Ndufa11, Lrrc56, Tmem185b, Sugct, Elf2, Klhdc1, Tex54, Ift46, Ubl5, Zbtb49, Cacna1i, Phf24, Sirt6, Tnrc6c, Plekhg2, Kifc5b, Fancg, Vamp4, Krit1, Aspm, Rab39a,
Aamp, Pnpla8, Spire2, Pnkd, Gdf9, Barhl2, Scn1b, Adamtsl3, Cnst, L3hypdh, Coxfa4, Rab11fip2, Rnaseh2b, Cenpo, Adarb1, Hnrnpr, Rcor2, Rrp1b, Enah, Ift122, Slc15a4, Gipc2, Slc22a15, Potefam1, Prdx2,
Aldh5a1, Macf1, Uxs1, Pex19, Gm10840, Armh2, Phkb, Nfkbid, Ctps2, Hey2, Crocc, Map7d2, Ddx31, Anapc2, Zbtb44, Taf12, Cetn3, Gm3625, Grk4, Clpb, Rab6b, Tcp10a, Ccdc15, Lrrc8b, Tmed3,
Usp8, Fancd2, Invs, Oaz2, Pecam1, Dido1, Arl5a, Ggct, Garnl3, Rb1, Acsl3, Gtf2h1, Txlng, Pura, Prrc2c, Sec61a2, Erlin2, Ube2w, Ugt8a, Pla2g12a, Tssc4, Cyb561, Spata33, Dhx30, Pdzd8,
Pbrm1, Cdpf1, Tnfrsf18, Ttpal, Trim67, Hmga2, Blzf1, Ubtd1, Tmem11, Snx32, Pde1c, Slc30a2, Rest, Neurl1b, Pou4f1, Umad1, Btbd9, Lmbrd2, Cald1, Chd1l, Snrk, Fzr1, Snx24, Pfn4, Inpp4a,
Ccdc163, Adnp2, Syde2, Polr1a, Rbm38, Nfyb, Emc8, Srsf7, Chsy1, Uhrf2, Prorp, Ston1, C8g, Mast2, Rnf115, Kansl3, Dctd, Cebpg, Mrtfb, Gmpr2, Naa40, Gpbp1, Ints7, Azi2, Ccp110,
Lurap1, Lrrc71, Ubac1, Atxn2, Tatdn2, Cyrib, Pgbd5, Pom121l12, Srp19, Hipk2, BC051019, Pfdn2, Zfp81, Rptor, Ier3ip1, Ccdc110, Nt5m, Rbl1, Wee1, Pld3, Pou2f2, Or5ak23, Pip5k1a, Atl3, Pafah1b3,
Tent4b, Pop5, Tcte2, Msl2, Galk2, Anapc15, Arsa, Spsb3, Proser3, Epha7, Ptp4a1, Fbxo5, Zhx2, Gm28044, Fbxl17, Pmm1, Mrpl10, Chkb, Yy1, Rai14, Fgd6, Pcnt, Selenos, Zfp217, Zfp696,
Tsc22d3, Pced1b, Zfp866, Smarca5, Zrsr2-ps1, Macrod2, Insl6, Smc2, Frmd4a, Mpc1, B3gat1, Bloc1s3, Kmt2e, Stxbp4, Bbs10, Snapin, Erlin1, Dcdc2a, Tram2, Rplp2, Polr2j, Pigb, Mcf2l, Nsmce4a, Kctd18,
Vma21, Psmd3, Ttc9, Plcb3, Chd2, Slc26a2, Maml2, Purg, Stard6, Cdk6, Atp13a1, Map4k5, Sub1, Pagr1b, Ankrd34b, Atp2a2, Cuedc2, Abhd4, 2610042L04Rik, Sugp2, Pkig, Fgfr3, Spice1, Psph, Osbpl9,
Kdelr2, Ube2q2, Map2k5, Dnajb6, Polr2a, Eny2, Fgg, Hnrnpa1, Kit, Pno1, Trafd1, Ypel1, Sesn1, Mllt11, Hnrnpul1, Sorcs1, Memo1, Pikfyve, Fbxo24, Dnaja1, Acin1, Ccdc54, Spdye4a, Nol8, Snx8,
Ccdc50, Rasa1, Gpn3, Large1, Srcin1, Rbms1, Efhd2, Adgrl2, Pts, Slc35f5, Socs5, Abca5, Nbr1, Ggn, Sh2b3, Actrt3, Sncaip, Stk24, Rbmx, Arhgap20, Inpp5k, Cdo1, Uqcc5, Ube2f, Rpl4,
Syngr1, Fchsd1, Bbc3, Jmjd1c, Soat1, Dnajc3, Atg3, Tulp4, Fig4, Cct4, Rab5if, Klhl18, Acvr1b, Napg, Npr2, Phf20, Abcf2, Smc6, Cdk5rap1, Samd10, Med18, Tfpt, Sfmbt1, Zhx1, Anks3,
Tle6, Snx14, Rad54l, Carnmt1, Arhgef11, Polr3k, Krtcap3, Rpa3, Gprc5c, Kdm4b, Ddx25, Galnt10, Tuba1b, Raly, Exd1, Bcar3, Atxn3, Actl9, Azin1, Mocs2, Cyp46a1, Sox13, Tktl1, Cdv3, Rbks,
Fbf1, Gm27021, AA474408, Insc, Cdc14a, Alg12, Nbn, Dusp1, Epm2a, Dcaf5, Ano1, Eif4a1, Gdi1, Rpl10, Ssrp1, Ahsa2, Lrrc61, Tardbp, Tor1aip1, Itsn1, Fbxl3, Pwwp2b, Cfap65, Dad1, Baiap2l2,
Vac14, Taf6l, Mtfr1, Nr4a1, Ghitm, Siah1b, Diaph1, Gpcpd1, Thumpd3, Mfsd11, Kif3b, Nfatc3, Mast4, Zfp354b, Pcid2, Osbpl10, Sin3b, Ndufaf7, Clcn3, Arhgef39, Asb3, Ribc1, Aaas, Atp5f1d, Chchd2,
Satb1, Trmt1, Arrdc2, Zfp39, Tmem219, Paqr8, Rpl27, Ankrd13c, Tsacc, Rufy2, Armc1, Stat3, Atf7ip, Txndc16, Map3k3, Ermp1, Mov10l1, Cutc, Fhip1b, Nup42, Cspp1, Triap1, Sigirr, Ttbk1, Psen2,
Gfer, Dnai4, Slc25a40, Thsd7b, Tpk1, Lars2, Sertad4, Tmod1, Sbk1, H2bc9, Cpq, Sf3b2, Phf7, Dnhd1, Ccdc61, Atp11a, Rbp4, Setd1a, Shc1, Cct3, Tmem9b, Cmip, Srsf3, Bcor, Spag6,
Acot7, Pfdn4, Oxct1, Kdm4d, Rhoa, Fam221a, Cdc20b, Polr1c, Ppia, Ddx42, Ripk1, Mob3a, Git1, Mex3d, Larp7, Cep295, Rspry1, Morn1, Mpz, Gprin1, Gmppb, Phf5a, Traf5, Eif2b3, Homer1,
Barx1, Cks1b, Top1mt, Mrpl30, Abitram, Phex, Coil, Trpm8, Uqcc1, Phf21a, Dcun1d1, Ubqln2, Ppp3r2, Cacybp, Acvr2a, Timm8b, Ivns1abp, Auts2, Cdk5rap3, Man2b2, Lpar2, Ccdc184, Rpl10l, Coq8a, Foxk2,
Dusp15, Atp5f1c, Ptges, Dusp18, Spin2d, Irs2, Ppat, Qsox2, Ubap2l, Atg4b, H2ac11, Tob1, Prkcsh, Ddah1, Fau, Dlgap2, Tmem129, Dusp16, Fam91a1, Ppm1j, Igsf5, Prickle1, Ddb1, Cyb5r2, Zmym4,
Cpne2, Alg13, Rgs10, Hps5, Ropn1l, Exph5, Mier3, Rsl1d1, Nat9, Lin52, Nphs1, Tyro3, Bak1, Pkd2l2, Ankra2, Enkur, Myl10, Zfp707, Dpy19l1, Chek1, Iqub, Dnajb5, Nelfb, Jmjd7, Cep170,
Gm3411, Thap11, Scube1, Mapda, Zfp521, Kntc1, B4galt3, Ro60, Hspb9, Ccdc136, Psmd2, Slc9a5, Sapcd2, Paxip1, Zfp865, Gipc3, Sh2b2, Add3, Sbno1, A730061H03Rik, Pttg1ip, Ywhah, Txnip, Ankrd29, Nlrp14,
Ldhal6b, Ythdf1, Eed, Ppp1r8, Wwp2, Eml4, Slk, Mier2, Pbdc1, Gpc1, Rhcg, Slc23a2, Tppp3, Derl3, Epha5, Cul4b, Rif1, Vps26a, BC024978, Tktl2, Il4i1, Larp1b, Zfp771, Ccdc192, Noc2l,
Mpp1, Utp18, Abhd17a, Mknk2, Itga9, Tsen34, Hmgcr, Smad6, Grik3, Atg9b, Zfp286, Ccnf, Gopc, Dlgap5, Crisp2, Dnajb14, Rhpn1, Pdia3, Ddx39a, Tmem123, Jph4, Cisd3, Mcat, Zmym3, Ptrh2,
Fbxl16, Wdfy3, Ptges3, Abcb1b, Fgf12, Mroh2b, Sec11c, Dynlt2b, Cnnm1, Ndufb7, Frrs1l, Grhl1, Nnmt, Prdx5, Adam12, Fbxo45, Sumo3, Gem, N4bp3, Exoc7, Spata20, Ccdc169, Tmem97, Dmap1, Sdhc,
1700003H04Rik, Tcfl5, Pcx, Bcl11a, Entpd6, Aven, Usp44, Cacnb2, Macrod1, Zrsr2, Sec62, Epb41l4b, Nav2, Slc38a12, Pqbp1, Tpx2, Senp8, Tceanc, Rnf111, Rtn2, Ccser2, Ccser1, Cdc42bpa, Ajap1, Hdgf,
Adprh, Uba52, Paxbp1, Wdtc1, D8Ertd738e, Agap3, Brox, Wnt9b, Vmn1r178, C2cd5, Zfyve16, Zfp341, Tmem201, Zkscan2, Tut4, Gars1, Nmbr, Dyrk1b, Cc2d1b, Ubl7, Pcdha2, Ccdc62, Tbc1d5, Tgif2, Emc3,
Ano10, Med26, Lyn, Nck1, Rab2b, Prdx4, Mbnl1, Snai3, Trmt13, Otud4, Zc3h12b, Mapk7, Sdhaf4, Gpatch2, Fabp9, Grb10, Tfg, Slx4, Dpf3, Ank1, Exosc3, 8030474K03Rik, Morc2a, Smarcd1, Med29,
Slc16a6, Ascc2, Dars2, Dnaaf6, Pias2, Dnajc1, Pvr, Pex13, Ccno, Dpm1, Slc25a3, Prpf4, Sqstm1, Kif20a, Caap1, Rab1a, Usp25, Polr2b, Pcbp3, Gskip, Agpat3, Ryk, Zfyve27, Gan, Polr2e,
Rab27a, Zfp62, Irf3, Als2cl, Gas2l3, Cwc15, Mrpl16, Cep78, Sptan1, Tmtc4, Urb2, Cd300c, Clec2m, Bend3, Ctdp1, Ppp1r12b, Mtcl2, Akap11, Cand1, Atp7a, Xylt2, Ccna2, Ccdc148, Galnt1, Oxsm,
Klk1, Cop1, Slc7a15, Gab2, Hspbp1, Prpf19, Atraid, Ppp1r1c, Bmf, Arhgap35, Zzef1, Tmed2, Cox20, Rxra, Atp2b1, Gbf1, Zfp583, Cdc16, Naa25, Foxm1, Ccng2, Nsun2, Cracdl, Wipi2, Hepacam2,
Nipsnap3b, Arl2, Mdm4, Prpf3, Arf6, Ip6k2, Pde8a, Mideas, Tom1l2, Epb41, Crat, Bicdl1, Mgll, Dnm1, Apobec4, Rbmxl2, Cdk8, En2, Glce, Zfand2b, Immt, Itprip, Extl2, Zfp213, Lpgat1,
Vps37b, Poli, 4933430I17Rik, Tex13c2, Obi1, Hspa2, Dbi, Pdzd9, Cenpt, Cops2, Abcc5, Rab23, Pdxk, Unc5b, Lmo3, Trak2, Troap, F8, Crk, Mblac2, Ints13, Smc5, Hamp, Recql5, Xpo4,
Dpy30, Fyco1, Dhrs1, Oga, St6galnac3, Spred3, Natd1, Cbfa2t2, Scml2, Krt72, Nif3l1, Utp11, Smc1b, Prss39, Taf1c, Rangrf, Pttg1, Thra, Tsfm, Mdm2, Rtraf, Ybx2, Txndc9, Gstt2, Klhl25,
Uap1, Cdc14b, Gucd1, Lrrc36, Ska3, Dclk2, Icam1, Uhrf1, Tmem260, Igflr1, Syndig1, Dnajc17, Qdpr, Mindy4, Ankar, Tgfa, Mrps30, Dctn5, Pabir2, Mt1, Sec31b, Fzd1, Rae1, Agrp, Yif1b,
Ssh2, Atp8b2, Camta1, Dpysl5, Sf3a2, Smad1, Tmem107, 1500011B03Rik, Fhad1, Atp10d, Trim59, 2010109A12Rik, Yrdc, Tuba3a, Asap1, Rnf126, Cenpf, Map1lc3b, Ap4e1, Suox, Ell, Ptprt, Apod, Dmxl1, Ilf2,
Ifitm7, Cisd2, Pxn, Fam120a, Usp9y, Adam18, Btbd8, Muc1, Zfp830, N4bp2, Odad1, Psme4, Unc45a, Pes1, Zer1, Pole3, Prok2, Adnp, Cdc42ep3, Adam5, Dnaja3, Ppp1r7, Tfb2m, Armc8, E2f7,
Mcts2, Bicral, Zfp819, Plekha7, Tada2b, Tdrd1, H2ac8, Retsat, Col27a1, Megf8, Sco2, Hfm1, Ift22, Reps1, Rasal2, Sppl3, Pafah1b1, Nipal3, Snhg16, Ankrd54, Rps13, Nap1l1, Ccnt1, Bloc1s4, Acaca,
Lmnb2, Frg1, Dnajc7, Rfx7, Kdf1, Mbd4, Zmat5, Xpnpep3, Nmnat3, Capn11, Baz2b, Cyb5d2, Myo1c, Ambra1, Hspa5, Ovol1, Wdr62, Cdca2, Foxj1, Dnm2, Cnppd1, Dram1, Scamp4, Cklf, Net1,
Otud7a, Kpnb1, Taf15, Dydc1, Gm4847, Amz1, Catsperg1, Pls1, Fip1l1, Zfp609, Sgsm1, Adipor2, Thoc2l, Cops7a, Hras, Dctn6, Zfand4, Celf4, Nptn, Tmem222, Exoc8, Rnf7, Espl1, Mzt2, Ppm1d,
Srd5a3, Stag3, Cenpe, Septin8, Gabpa, Zfp207, Styx, Mad2l1, Cfap47, Dcp2, Agps, Lhx3, Parp6, Cant1, Ift20, Echdc1, Zfp664, Gins1, Ttbk2, Abhd13, Ube2c, Gm11168, Ankrd40, Ift25, Dnaaf1,
Tmigd3, Zw10, Mrpl18, Wdr7, H2bc21, Odf4, Lasp1, Tspan14, Pwwp3b, Dbn1, Katnip, Mmut, Triml1, Mcidas, Sord, Slf2, Rab8a, Smim35, Filip1l, Tmem268, Efnb2, Slc4a8, Dcbld2, Plec, Myo19,
Wdfy2, Cdh4, Kat7, Dmwd, Cks2, Bckdha, Ubxn10, Tmem141, 1700069L16Rik, Ak2, Tshz1, Foxp1, Ywhaq, Amer3, Sfmbt2, Smdt1, Mst1r, Etfa, Cntnap2, Agap1, Otulinl, Fermt2, Ube2j2, Ttll11, Ipo9,
Adad2, Twsg1, Usp12, Fxr1, Mettl13, Patz1, Napb, Mzt1, Cux2, Caprin1, Hlf, Zfp879, Got1, Kri1, Lin54, Eif3d, Cep126, Mapk8ip3, Jmjd8, Slc9c1, Gnl1, Usp11, Crbn, Lemd1, Slx4ip,
Ywhag, Asb1, Prxl2c, Tmeff1, Cdkl1, Ythdc1, Fhip2a, Ube2d2a, Dlx1, Kbtbd4, Nras, Fgfr1op2, Dnajc11, Sox12, Kmt5b, Ngly1, D16Ertd472e, Taf8, Dusp2, Npff, Nphp1, Imp3, Ptchd3, Ndufa5, Ntrk1,
Sptssa, Zfp512b, Cd82, Matn3, Mlst8, B9d2, Zfp513, Fam181a, Yipf2, Sdk1, Slc25a53, Gm10750, Wdr77, Bmp6, Sec22a, Arhgef25, Man1b1, Lingo3, Anxa3, Tmem175, Rasl11b, Irf2bp1, Lats2, Rnf149, Pld5,
Pou6f1, Maml3, Chmp6, Slc7a5, Manf, Ndufc1, Hacd1, Rock2, Rmi1, Ubxn2a, Dlg5, Abce1, Zfp516, Camk2b, Slc25a43, Ahcyl1, Dsn1, Dnai3, Ptrhd1, Dhps, Gnaq, Cmtm2a, Amdhd1, Adamtsl2, Fuca2,
Emc2, Fam53a, Rpgrip1, Hnrnpd, Tsnaxip1, Ap2a2, Kpna2, Hoxd8, Ikzf3, Sh2d2a, Fam117b, Pigt, Lrrc51, Vrk3, Ankrd63, Efcab14, Timm9, Gart, Med16, Tnfaip8l2, Efna5, Dap, Smad5, Gm21985, Zkscan8,
Eeig2, Usp40, Hdgfl3, Klhdc9, Chd7, Fh1, Wipi1, Mgat2, Cdca4, Dock7, Actg1, Gm28043, Kbtbd12, Setd5, Rab3d, Cbln1, Gm3264, Entrep2, Ykt6, Tmem232, Spink10, Phf19, Mad2l2, Pdia4, Spty2d1,
Rad54b, Syt10, Naglu, Zfp740, Dtx1, Patl1, Bcar1, Tc2n, Hic2, Gnpda1, Lin37, Snrnp40, Ubald1, Syncrip, Myrip, Cep112, Spag9, Snrpa, Lmbr1l, 3110070M22Rik, Ighv11-1, Ttc39d, Lsm14a, Jtb, Cbln3,
Prpf40b, Tcp11l2, Dtnb, Hap1, Klhl35, Intu, Nsd3, Alg8, Sf3b1, Lhfpl2, Ireb2, Ccna1, Penk, E2f5, Ercc6, Adam32, Aifm1, Ptpn11, Apba1, Phkg2, Nab2, Efhd1, Sirpa, Hexa, Gm2a,
Arhgef10, Ythdf3, Zfp644, Rheb, Tubb4b, Spag16, Ccdc34, Hexim2, Lef1, Uevld, Yap1, Abhd17c, Cenpp, Rc3h1, Kif9, Top1, Ap3m2, Brd4, Drap1, Bbx, Pou2f1, Sdhaf2, Eef1b2, Rps15, Id4,
Cul3, Zfp667, Mtf1, Me2, Cenpc1, Fbxo34, Pwwp3a, Tesmin, Pex5, A930033H14Rik, Adprs, Lonrf3, Tmbim7, Lrtm2, Ankrd13a, Osbpl3, 9430015G10Rik, Heca, Iba57, Herpud2, Atp2c2, Golm2, Odad3, Arl6, Ext1,
Adap1, Rbm33, Fst, Slc39a6, Ccdc81, Erbin, Herc4, Nova1, Limch1, Slc35a5, Cdca8, Mvk, Marchf7, Galnt11, Eps8l2, Mfsd6l, Adgrl3, Strbp, Deup1, Ado, Dmrt1, Bach2, Tcea2, Abcc12, Gm37389,
Dctn4, Cfap20, Smim14, Exog, Nit1, Tmem216, Mrpl58, Fnip1, Tstd2, Sptbn1, Blvra, Spry2, Trbv5, Dnajc2, Emid1, Tfdp2, Msl1, Cmtm1, Hectd1, Stt3b, Nsun6, Ash1l, G6pc3, Bloc1s6, Sbds,
Afdn, Nol10, Xrra1, Ash2l, Sdccag8, Plekhj1, Nvl, Noxo1, Ergic1, Rngtt, Or51b4, Noazfp, Slc22a21, Cfap44, Slc33a1, Nf2, Klhl26, Fzd4, Ccne1, Ube2d2b, Orc5, Lmf1, Alg3, Cfap61, Pwwp2a,
Palb2, Arhgef10l, Sstr3, Pacs1, Pelo, Grtp1, Trmt10c, Aida, Nrbf2, Marcks, Slc35a2, Dhx58, Dolk, Ism1, Trim28, Glyr1, Adat1, Yaf2, Zc3h6, Baiap2, Slc35a3, Knstrn, Nfyc, Ppcs, Ndufa1,
Nat8l, Zfp800, Ppp1r9b, Ndst3, Ankib1, Spesp1, Odf2, Cox8c, Susd4, Slc37a1, Dlg1, Itpk1, Trim16, Gng10, Ark2n, Upf3a, Pik3ip1, Cnnm2, Kmt2b, Rangap1, Mto1, Rims2, Stox1, Tnfaip1, Anapc11,
Hacl2, Gm6658, Pacsin2, Pcnx3, Ism2, Trpm7, Nup153, Zranb3, Agtpbp1, Taok1, Kiaa0100, Kctd12, Eri2, Abhd14a, Rsrc2, Chrna7, Hycc1, Mdfic2, Ptgr2, Zfp12, Rgs3, Rraga, Sf1, Eif4e2, Zfat,
Trmt112, Dynll1, Wdr41, Mms19, Slc27a3, Rab4b, Dpf1, Cdk9, 4933414I15Rik, Otud7b, Ccdc39, Nuf2, Pdhb, Mecr, Tpgs2, Meak7, Ikbkb, Garem2, Gabrr1, Cdan1, Brca1, Cfap161, Irag1, Cstf1, Plaat5,
Med7, Lsm5, Spink2, Snx25, Magi3, Gak, Yars1, Paip2b, Asap2, Rbm25, Ecsit, Ascl4, Wbp11, Rab10, Atf2, Cbarp, Elavl1, Cfap74, Gtse1, Suv39h1, Ugcg, Gm21992, Rbbp4, Nr6a1, Mis18bp1,
Cdk7, Coa3, Gmppa, Casd1, Siah1a, Arhgef12, Aen, Vps4a, Lrrc46, Frat1, Ccdc22, Bpi, Tgs1, Fibcd1, Serpinb6a, Wfdc3, Kif15, Eif6, Peli2, Ccdc30, Nfya, Mfap5, Calm3, Mib1, Msi1,
Mtmr3, Camsap1, Tbc1d9, Zdhhc17, Adcy10, Fads1, Ranbp17, Arih1, Rad17, Psmd8, Slc47a2, Tctn1, Rab6a, Cmas, Ranbp10, G2e3, Srsf11, Ganab, Ctnnb1, Vapa, Wwc2, Smurf1, Dnajc5b, Pcmtd2, Phospho1,
Nectin1, Dll3, Rbbp8, Cenpx, Socs4, Mon1b, Dut, Numb, Ebf2, Zmpste24, Rpn2, Gna13, Rdh11, Dusp13, Ints6, Pdgfc, Zfp661, Smyd2, Zbtb14, Eef1g, Psmg2, Ostm1, Csde1, Ankrd16, Diaph3,
Spdl1, Pdcd11, Rbm7, Rnaseh2a, Zmynd12, Ptcd1, Efcab3, Galnt14, Klf15, Arhgap19, Ikzf2, Kbtbd6, Naa35, Kif24, Prkag2, Aifm2, Rexo5, Prickle3, Ptpa, Zbtb32, Stxbp1, Lancl1, Irf2bpl, Osgepl1, Nadk2,
Nr4a2, Nudt1, 4933406P04Rik, Aldh6a1, Cpb1, Cdk17, Ube2s, Fmnl3, Dpf2, Mthfd2, Prrt2, Pon2, BC025920, Cux1, Adgrb3, Vps35, Meiob, Triqk, Smarcc1, Galnt2, Crcp, H1f10, Trim55, Vps16, Tchp
